# C5orf51

Organism: Homo sapiens
Source: miEAA, miRTarBase mature

microRNAs (117):
hsa-let-7a-5p hsa-let-7b-5p hsa-let-7c-5p hsa-let-7d-5p hsa-let-7e-5p hsa-let-7f-5p hsa-let-7g-5p hsa-let-7i-5p hsa-miR-1-3p hsa-miR-101-5p hsa-miR-122b-3p hsa-miR-1233-3p hsa-miR-1264 hsa-miR-1283 hsa-miR-144-5p hsa-miR-146b-3p hsa-miR-16-1-3p hsa-miR-187-5p hsa-miR-193b-5p hsa-miR-19a-3p hsa-miR-19b-3p hsa-miR-202-3p hsa-miR-205-3p hsa-miR-206 hsa-miR-21-3p
hsa-miR-219a-1-3p hsa-miR-221-3p hsa-miR-222-3p hsa-miR-222-5p hsa-miR-27a-3p hsa-miR-27b-3p hsa-miR-298 hsa-miR-30a-3p hsa-miR-30d-3p hsa-miR-30e-3p hsa-miR-3120-3p hsa-miR-3123 hsa-miR-3129-3p hsa-miR-3143 hsa-miR-3148 hsa-miR-3151-5p hsa-miR-3170 hsa-miR-3184-3p hsa-miR-320a-3p hsa-miR-320b hsa-miR-320c hsa-miR-320d hsa-miR-330-3p hsa-miR-3529-5p hsa-miR-3606-5p
hsa-miR-3613-3p hsa-miR-374a-5p hsa-miR-379-5p hsa-miR-3927-3p hsa-miR-4265 hsa-miR-4282 hsa-miR-4296 hsa-miR-4311 hsa-miR-4322 hsa-miR-4429 hsa-miR-4433a-3p hsa-miR-4447 hsa-miR-4458 hsa-miR-4472 hsa-miR-4495 hsa-miR-449b-3p hsa-miR-4500 hsa-miR-4519 hsa-miR-451b hsa-miR-4524b-3p hsa-miR-4650-3p hsa-miR-4662a-5p hsa-miR-4668-5p hsa-miR-4696 hsa-miR-4708-3p
hsa-miR-4786-3p hsa-miR-484 hsa-miR-491-5p hsa-miR-513a-5p hsa-miR-548ag hsa-miR-548ai hsa-miR-548ao-5p hsa-miR-548at-5p hsa-miR-548ax hsa-miR-548ba hsa-miR-548e-5p hsa-miR-548v hsa-miR-549a-3p hsa-miR-556-3p hsa-miR-5583-5p hsa-miR-5585-5p hsa-miR-561-3p hsa-miR-570-3p hsa-miR-570-5p hsa-miR-5701 hsa-miR-576-3p hsa-miR-580-5p hsa-miR-583 hsa-miR-591 hsa-miR-6124
hsa-miR-613 hsa-miR-6134 hsa-miR-6502-3p hsa-miR-6504-3p hsa-miR-6742-5p hsa-miR-6759-5p hsa-miR-6768-5p hsa-miR-6779-3p hsa-miR-6796-5p hsa-miR-6831-5p hsa-miR-6855-5p hsa-miR-7151-3p hsa-miR-7162-3p hsa-miR-7854-3p hsa-miR-8485 hsa-miR-9-3p hsa-miR-98-5p
